GO term: phototaxis
Species: Danio rerio
Database: Gene Ontology annotations
Description: The directed movement of a motile cell or organism in response to light.
Identifier: GO:0042331
Synonyms: phototactic behavior; phototactic behaviour; taxis in response to light
Parent terms: is a response to light stimulus; is a energy taxis
Aspect: biological process
Evidence codes: IMP mutant phenotype

Genes annotated directly (1):
- opn1sw2 (opsin 1 (cone pigments), short-wave-sensitive 2): acts upstream of or within, IMP PMID:38043833
